Transcription factor: ZNF77 (zinc finger protein 77)
Species: Homo sapiens
Database: ChEA3, ARCHS4 co-expression library
Content: the 300 genes whose expression follows the factor's most closely across public RNA-seq samples

Co-expressed genes (300):
MTND4LP16, CCND3P2, MTCO3P16, HIF1AP1, TMEM202, MTND3P16, ZNF783, RPL23AP10, MTND4P29, OR4G2P, CSNK2A1, OR4G11P, OR4F17, SLC25A31, SLCO5A1, OR5L2, SYTL5, HNRNPMP2, SEPTIN14P8, CUBNP3, RPLP1P6, SDR42E1P4, PDZPH1P, GAPDHP48, SBNO1,
NHLRC1, THSD7B, STK31, THAP2, ZNF764, ZNF292, YBX1P7, CDK2AP2P2, DHX40P1, ANHX, FAM90A2P, SULT1A3, HSPE1P12, KRT12, ANKRD65, RPSAP21, HNRNPCP7, HSD17B7, MRPS16P2, NRG2, SIAH1P1, SGCE, LHX6, CALR4P, SEPHS1P1,
RPL23AP60, CES5A, DCAF13, RBM4B, POLR2KP2, ZUP1, RO60, DEFB112, ISCA1P4, MED21, RPEP2, MINK1, TAF5, RWDD3, FAM90A26, ATAD1, EIF3D, GDF9, INSR, PIGF, KDM4D, SRSF6, TMPRSS9, CDK7, CHEK1,
IP6K2, ZNF585A, PSMD12, SRP9, CSNK1A1P1, ASB4, SDHCP4, ACTG1P17, PSMA3, HSPE1-MOB4, FAM184A, TLN1, BCL9, CBR4, DGUOK, LSM12, MTF2, PAK1IP1, NT5CP2, LAMTOR3, SUV39H2, TKTL1, ABCC6P1, RAE1, RIOK2,
ALG2, COQ6, RPS23P10, TMEM200A, TRIM77BP, GNB1, CHMP4B, SCLT1, TMEM41A, PPP5D1P, TPRXL, NUCB1, ZKSCAN7P1, DPPA3, ARF3, ZNF555, NFE2L1, RPL21P32, ZNF425, GRINA, OOEP, CCT8, NPAP1, ANKRD10, DDIT3,
KLF8, LRP10, ATXN7L3, AKAP17BP, USP31, FANCL, TMEM259, EEF1E1, CCT2, CSNK1A1, MYH9, EHBP1L1, ANXA11, COPS8, DNAJC5, RXRA, CIC, PABIR1, MORF4L2, NUP107, PJVK, ATN1, TRMT10B, DDX39BP2, SRSF3,
OOSP2, PITPNM1, GNAI2, EIF4A3P1, TAS2R5, EFCAB6, REC114, DNM2, MORF4L1, SKI, BEX4, PRDX3, PPP1R12C, ZNF252P, EBLN1, ZC3H7B, TMEM270, ZNF286A, CALM3, ZMIZ2, SDF4, OR8G5, SF3B6, LARP4B, ABHD17A,
MTERF3, PCDHAC2, NLRP9, RPL26L1, PSMB5, KRT18P61, WEE2, NDST1, ORC5, ZFP82, TM2D3, CDC42BPB, RBBP4, ZBTB7B, MAP3K15, HTR3E, ERP44, PPP1R9B, SH3BP5L, SAR1A, CLPTM1, ARHGEF11, PIP5K1C, ILF2, MGAT4B,
LASP1, CAPNS1, SEC31A, TAOK2, FXYD6, MPRIP, ZNF57, MYO9B, IGKV2-38, ZNF280B, EFHD2, ACTL8, PMS1, SBF1, COQ3, SCML2, BEX1, IFT52, PAIP1, CLSTN1, UBQLN4P1, APP, SKP1, ABR, NDUFV2P1,
TRIM61, INF2, HTRA4, ZNF840P, MEIOB, BTG4, LRIF1, TLE5, MAP7D1, SBNO2, DUX4L33, SNRNP70, EIF4E, TUBB8P7, SIRPA, GNB2, GTSF1, OR52A4P, MTX2, KPNA7, PRKCSH, ERGIC1, EFCAB10, HENMT1, UBQLN1P1,
RAB5C, ALG8, EIF2S1, RGSL1, CAMTA2, CCDC138, VDAC2, RPL5, LENG8, DNAJA1, PPP3R1, DPPA5, ZC2HC1A, SIGLEC28P, NLRP13, MAP2K2, IPO8P1, CIAPIN1, TMSB15B, WDR75, ZNF426, STAT6, DPPA3P2, PLEKHM2, HPF1,
PCNA, NDUFV2, NCOR2, PACS1, CSNK1G2, PRR13P4, ZNF706, NANOGP4, PSMA2, LMF2, RAPGEF1, NFU1, PLRG1, ZYX, ISOC1, HNRNPUL1, TCP1, TMEM115, NT5CP1, ARMC2, METTL21EP, PPIL4, BTF3P4, CC2D2B, PALS2
